Organism: Caenorhabditis elegans
Source: Gene Ontology annotations
Aspect: molecular function
Evidence codes: IBA biological aspect of ancestor; IEA electronic annotation

Genes annotated directly (1):
- cpt-1: enables, IEA; IBA

Genes annotated directly: enables, IBA (6):
cpt-4 cpt-5 cpt-6 W03F9.4 cpt-2 cpt-3

GO term: carnitine O-palmitoyltransferase activity
Catalysis of the reaction: palmitoyl-CoA + L-carnitine = CoA + L-palmitoylcarnitine.
Identifier: GO:0004095
Parent terms: is a carnitine O-acyltransferase activity; is a O-palmitoyltransferase activity
